Organism: Homo sapiens
Source: Enrichr library Rummagene kinases
Set type: gene sets mined from supplementary tables of open-access papers
Resource: https://rummagene.com/

Genes (1056):
ABCA4, ABHD18, ABL2, ABRACL, ABT1, ACADS, ACBD4, ACKR3, ACOXL, ACP6, ACRBP, ACSF2, ACSL4, ACTC1, ACTN1, ACTR1B, ACVR1, ACY1, ADAM17, ADAMTS12, ADAMTS15, ADCY5, ADCY7, AFTPH, AGAP1,
AGER, AHNAK, AHNAK2, AIFM2, AIFM3, AIMP2, AKAP17A, AKAP17BP, AKAP7, AKNA, AKR1B1, AKR1B10, AKR1B15, AKR7A2, AKR7A3, AKR7L, AKT3, ALDH2, ALKBH2, ALKBH5, ALOX5, ALPK1, ANAPC4, ANGEL2, ANKMY1,
ANKRD10, ANKRD39, ANKRD49, ANO9, ANXA1, ANXA2, ANXA2P2, ANXA5, AOC2, AOC3, AP1AR, AP3M2, APBA3, APEX2, APLP1, APOBEC3B, APOBEC3D, APOBEC3F, APOBEC3G, APOBEC3H, APOL1, APOL2, APOL6, ARGLU1, ARHGAP17,
ARHGAP26, ARHGAP27, ARHGDIB, ARHGEF28, ARL14EP, ARL4C, ARL4D, ARL6IP4, ARMC9, ARMCX5-GPRASP2, ARPC4, ARRDC2, ARSB, ARSI, ARVCF, ATAT1, ATF7IP2, ATG4B, ATP1A1, ATP1A4, ATP6V0A1, ATP6V0B, ATP8B2, ATXN1L, AURKC,
AVIL, AZI2, BACE1, BAIAP2, BARX2, BATF, BBC3, BCAT1, BCDIN3D, BCL11B, BCLAF3, BCS1L, BEND5, BHLHE41, BICDL2, BICRA, BLCAP, BLNK, BLOC1S3, BOC, BRICD5, BRMS1L, BTN2A1, BTN2A2, BTN2A3P,
CACNA2D1, CADM3, CALM1, CALU, CAPN2, CAPRIN2, CARD11, CARHSP1, CARM1, CASP6, CASP9, CASQ1, CASQ2, CAST, CAVIN1, CCDC125, CCDC14, CCDC159, CCDC174, CCDC191, CCDC80, CCER2, CCL17, CCNJL, CCNL1,
CCNL2, CCNT2, CCRL2, CD109, CD2AP, CD3D, CD96, CD99L2, CDC42EP5, CDC42SE2, CDH23, CDK10, CDK18, CDK5RAP3, CDK6, CEMIP, CEP135, CERCAM, CERK, CES1, CES1P1, CFAP44, CFI, CFL2, CGB1,
CGB2, CGB3, CGB5, CGB7, CGB8, CGGBP1, CHCHD1, CHGA, CHMP4C, CHPF, CHRDL1, CHRDL2, CHST11, CHTF18, CHTOP, CIRSR, CISD1, CLASRP, CLDN15, CLDN6, CLEC12A, CLEC2D, CLHC1, CLIC3, CLK1,
CLK2, CLSTN3, CLTC, CMC1, CNIH1, CNKSR1, CNN3, CNOT8, CNTN1, COA5, COA6, COL14A1, COL15A1, COL4A2, COL5A2, COL5A3, COL6A1, COLGALT1, COMMD7, COMP, COPZ2, COX5B, COX7B, CPA4, CPE,
CPNE7, CPT1B, CPVL, CRB3, CREBRF, CRLS1, CROT, CRTAC1, CRTC2, CRYAB, CRYGS, CSAD, CSE1L, CSPG4, CSRNP2, CST3, CTBP1, CTPS2, CTSB, CTSE, CTSG, CTSL, CTSV, CTU1, CUL9,
CYP1B1, CYP2W1, CYRIA, CYTH2, CYTH3, CYTL1, DACT3, DDX39B, DECR1, DEDD2, DEGS1, DEGS2, DENND1C, DENND2D, DEPDC5, DFFB, DGUOK, DHCR7, DHRS2, DIXDC1, DNASE1, DNMBP, DOCK8, DOK7, DPH7,
DPM3, DPYSL2, DPYSL3, DPYSL4, DSC2, DSC3, DSG1, DSG3, DSP, DSTYK, DTD2, DYM, DYNLT2, ECHDC2, ECHDC3, ECM1, EED, EEF2KMT, EFEMP1, EFHD2, EGFR, EHBP1, EIF2S1, EIF3J, ELF4,
ELMOD3, ELOVL4, EMC1, EME2, EMP1, ENDOD1, ENGASE, EPDR1, EPGN, EPHB4, EPHB6, EPN2, EPRS1, EPS8L3, ERC1, ERCC5, ERICH5, ERLN, ESYT2, ETNK1, ETV6, EVC, EXOC1, EXOC3L4, FADS1,
FADS2, FAM111A, FAM13A, FAM162A, FAM168A, FAM171B, FAM193B, FAM229A, FAM241B, FAM43A, FAM76B, FAM86B1, FAM86B2, FANCL, FARSB, FASTKD3, FBN1, FBN2, FBP1, FBRSL1, FBXL15, FBXO46, FBXO6, FCHSD1, FCSK,
FGD5, FHL1, FIZ1, FJX1, FKBP10, FKBP14, FKBP9, FKTN, FLNA, FLNC, FMOD, FN1, FNBP4, FNDC4, FOXA1, FOXD1, FUNDC1, FXYD6, FXYD6P3, GAK, GALK1, GALM, GANAB, GARS1, GAS6,
GAS7, GATA2, GBA2, GBP1, GBP2, GBP3, GCH1, GCNT1, GEMIN7, GEMIN8, GET3, GJC1, GKN1, GLG1, GMIP, GNA12, GOLT1A, GPAT3, GPAT4, GPBP1, GPC2, GPHN, GPR160, GPRASP2, GRIPAP1,
GRK3, GSAP, GSN, GXYLT1, GXYLT2, H1-2, H2AC20, HAGH, HAUS3, HAUS4, HAVCR1, HCN3, HDAC6, HDAC7, HDLBP, HEBP2, HEG1, HES1, HEXD, HEYL, HID1, HIP1R, HMG20B, HMGA2, HNMT,
HOXB3, HOXB5, HOXB7, HS3ST1, HS6ST2, HSCB, HSD17B2, HSD3B1, HSD3B2, HSH2D, HSPA4L, HSPB6, HSPB7, HSPG2, HTRA1, HYAL3, HYCC1, HYI, IDUA, IFT27, IGF2R, IKBKB, IL1RAP, IL9R, IMPDH1,
INPP1, INTS6L, IP6K2, IPO9, IPPK, IQSEC2, IRAK2, IRAK4, IRF3, IRF9, ISCU, IST1, ITGA7, ITGAE, ITGBL1, ITPRID2, JAM3, KANSL2, KCNJ15, KCNK5, KCNN4, KDF1, KHDC4, KIN, KIRREL1,
KISS1, KLHDC4, KLHDC7A, KLHL29, KLK5, KLK6, KLK8, KMT5B, KPNA2, KRT23, KRT4, KRT6A, KRT6B, KRT6C, KRTAP5-10, KRTAP5-2, KRTAP5-7, LAMA2, LAMC1, LARP7, LCOR, LDLR, LDLRAD3, LEAP2, LENG8,
LETMD1, LGALS1, LGALS4, LHB, LHFPL6, LIME1, LIPT1, LOX, LPL, LRATD2, LRIG1, LRP1, LRRC17, LRRC32, LRRC59, LSM7, LSS, LTBP1, LTBP2, LUC7L3, LY75, LY75-CD302, LYPD6, LYRM1, MADD,
MAP1A, MAP1B, MAP2K7, MAP3K10, MAP7D3, MAPK10, MAPK8IP3, MBOAT2, MBOAT7, MCF2L, MCFD2, MCRIP2, MDM4, ME3, MECR, METAP1, METTL18, MFAP4, MFAP5, MFSD11, MFSD2A, MFSD8, MICOS10, MID1IP1, MITD1,
MIX23, MMAA, MMP10, MMP15, MMS19, MPP2, MPST, MRFAP1, MRFAP1L1, MRPL38, MRPL42, MRPS6, MSANTD2, MSL3, MSRB3, MST1R, MTG1, MTHFD1L, MTIF3, MTRES1, MTRFR, MXRA7, MXRA8, MYH10, MYH7B,
MYLIP, MYLK, MYO15B, MYO1D, MYO5A, MZF1, NADSYN1, NBAS, NDUFA3, NDUFA9, NDUFB4, NDUFC1, NEBL, NFIA, NFKBID, NFKBIE, NGFR, NHLRC1, NIBAN1, NID2, NIPAL4, NKTR, NLE1, NOCT, NOL4L,
NOMO1, NOMO2, NOMO3, NR1H3, NR2C1, NR2F1, NRP2, NT5C, NT5DC3, NTN4, NUDT19, OAS1, OCIAD2, OFD1, OGFR, OGN, OGT, OPN1SW, ORMDL1, ORMDL3, OSBPL10, OSBPL7, OVGP1, OXNAD1, P4HA2,
P4HA3, PABPC1L, PACRGL, PALLD, PAM16, PAQR6, PAQR8, PARD3, PARL, PARP8, PATZ1, PBX4, PCDH18, PCDHB2, PCDHGC3, PCED1B, PCF11, PCGF3, PCGF5, PCMT1, PCOLCE2, PCP2, PCSK9, PDCD6, PDCL3,
PDE2A, PDE5A, PDE6D, PDGFA, PDGFC, PDGFRB, PET100, PEX16, PGGHG, PGP, PHF1, PHF11, PHF8, PHKA2, PID1, PIGS, PIK3C2B, PIK3IP1, PIN4, PISD, PLA2G2F, PLA2G6, PLCXD2, PLD1, PLEKHA6,
PLEKHF1, PLEKHH1, PLEKHS1, PLIN5, PLN, PLOD1, PLS3, PLXNB1, PMEPA1, PMS1, PNISR, PNMA1, PNRC2, POC5, PODNL1, POGLUT1, POGLUT3, POGZ, POLB, POLR1H, POLR3D, POLR3G, POU5F1, POU5F1B, PPARG,
PPFIBP2, PPP1R35, PPP1R37, PPP2R3A, PPP2R3B, PRDX1, PRELP, PRICKLE3, PRKD2, PRKRIP1, PRMT5, PROS1, PRP4K, PRPF39, PRR13, PRXL2A, PSMB10, PSMB5, PTCD3, PTGER4, PTGIS, PTGS1, PTP4A2, PTPN6, PTPRM,
PTPRR, PTPRZ1, PVR, PWWP2A, PYGB, PYGO2, PYM1, PYROXD1, PYROXD2, RAB17, RAB20, RAB28, RAB33B, RAB4B, RAD9A, RASA2, RASAL2, RASL12, RBBP8NL, RBM26, RBM33, RBM6, RCHY1, RCOR1, REPIN1,
REPS2, REX1BD, REXO2, RHBG, RILP, RIPK1, RIPK2, RNF103, RNF113A, RNF149, RNF19A, RNF217, RNF26, RNF34, RNPC3, RPL37, RPN2, RPP21, RPP25L, RPP38, RPS6KA1, RRBP1, RSRP1, RTP4, RUNX2,
RWDD3, S100A10, S100A6, S1PR1, SACK1B, SAFB, SAFB2, SAP30L, SCARF2, SCD, SCEL, SCMH1, SCRN1, SCRN2, SDCBP2, SEC31A, SEC61A2, SEL1L3, SELENOO, SEM1, SEMA4D, SERPINB2, SERPINE1, SERPINE2, SFI1,
SFRP1, SFRP2, SFXN2, SGCB, SGK2, SH2B1, SH2D2A, SH3BP2, SH3GLB2, SH3PXD2B, SHFL, SHLD1, SHLD3, SHTN1, SIDT1, SIGIRR, SIGLEC15, SIGMAR1, SIM2, SIRT6, SKAP1, SLC12A7, SLC16A2, SLC1A6, SLC22A3,
SLC23A2, SLC25A10, SLC25A14, SLC25A15, SLC25A29, SLC25A35, SLC25A36, SLC25A38, SLC27A2, SLC2A1, SLC35D4, SLC35E2A, SLC35E2B, SLC3A2, SLC44A4, SLC45A3, SLC4A1AP, SLC4A3, SLC51A, SLC60A2, SLC7A6, SLC7A8, SLC8B1, SLC9B2, SLC9D1,
SMAD6, SMG9, SMIM15, SMPD2, SNAI2, SNRNP70, SNX29, SNX29P2, SORBS3, SOSTDC1, SP6, SPAG1, SPAG4, SPAG9, SPARCL1, SPATA13, SPATA20, SPG7, SPINK1, SPOCD1, SPON2, SPRN, SPRR1B, SPRR2A, SPRR2B,
SPRR2D, SPRR2E, SPRR2F, SPRR2G, SRC, SRPX, SRSF2, ST3GAL5, STAP2, STARD4, STAT6, STRADA, STRAP, STX18, STXBP2, STYXL1, SUCLA2, SUGCT, SUMF2, SUOX, SVIL, SYDE1, SYF2, SYNPO2, SYTL2,
TADA2B, TAF1C, TAF4B, TAPBPL, TAPT1, TBKBP1, TBX1, TBX3, TCAIM, TCAP, TCF4, TCF7L1, TCIRG1, TDP2, TECR, TEKT5, TENM2, TENT4A, TGFB1I1, THBS4, THEM6, THOC1, TIA1, TIGD2, TIMM17B,
TIPE3, TLE2, TM4SF1, TMC6, TMC7, TMCO4, TMEM109, TMEM163, TMEM17, TMEM229B, TMEM243, TMEM81, TMX2, TNFAIP2, TNFAIP6, TNFRSF11B, TNFRSF14, TNK1, TNK2, TNS1, TOX3, TP53INP1, TPD52L1, TPM1, TPST1,
TRAF5, TRAFD1, TRAPPC2, TRIM16, TRIM16L, TRIM26, TRIM27, TRIM38, TRIM52, TRIM56, TRPM2, TSEN2, TSEN54, TSLIG3C, TSPAN8, TST, TTLL3, TUBB2A, TUBB6, TUBGCP6, TYK2, U2AF1L4, U2SURP, UACA, UBA7,
UCHL1, UGT2B10, UGT2B11, UGT2B15, UGT2B17, UGT2B28, UGT2B4, UGT2B7, UPF3A, UQCC6, USF1, USF2, USP13, USP21, USP3, UVSSA, VAMP8, VEGFA, VMAC, VRK3, VSTM2L, VSTM4, WBP1, WDR83, WLS,
XDH, XPC, XPO6, XPOT, YARS1, YDJC, YIF1A, YJU2B, YTHDC1, ZBED5, ZBTB17, ZBTB18, ZBTB49, ZC3H4, ZCWPW1, ZDHHC21, ZDHHC4, ZFAND6, ZFP14, ZFPM1, ZFYVE27, ZHX3, ZMYM2, ZNF182, ZNF235,
ZNF250, ZNF266, ZNF3, ZNF326, ZNF383, ZNF394, ZNF414, ZNF426, ZNF444, ZNF524, ZNF532, ZNF557, ZNF558, ZNF561, ZNF562, ZNF606, ZNF638, ZNF653, ZNF670, ZNF672, ZNF683, ZNF692, ZNF768, ZNF780A, ZNF784,
ZNF791, ZNF878, ZNF880, ZRSR2, ZRSR2P1, ZSCAN2

Set: PMC8025515-12859 2021 4105 MOESM13 ESM.xlsx-Urothelial cancer-ENSG00000000457 SCYL3
Study: PMC8025515
